MAP3K13 (Homo sapiens): relations recorded in curated interaction databases

MAP3K13 interacts with AMY1A (IntAct/BioGRID) [PMID 32707033]; AMY1B (IntAct/BioGRID) [PMID 32707033]; AMY1C (IntAct/BioGRID) [PMID 32707033]; CDC42 (IntAct/BioGRID) [PMID 32707033]; CDC5L (IntAct/BioGRID) [PMID 32707033]; COLGALT1 (IntAct/BioGRID) [PMID 32707033]; CSNK2A1 (IntAct/BioGRID) [PMID 32707033]; CYFIP2 (IntAct/BioGRID) [PMID 32707033]; DYNC1H1 (IntAct/BioGRID) [PMID 32707033]; FAM120A (IntAct/BioGRID) [PMID 32707033]; FLNC (IntAct/BioGRID) [PMID 32707033]; GLO1 (IntAct/BioGRID) [PMID 21988832]; GNL3 (BioGRID) [PMID 31186535]; H2AC20 (IntAct/BioGRID) [PMID 28514442, 33961781]; HADHA (IntAct/BioGRID) [PMID 32707033]; HLA-DRB3 (IntAct/BioGRID) [PMID 21988832]; HSPA1A (BioGRID) [PMID 36736316]; HSPA1B (BioGRID) [PMID 36736316]; HSPA7 (BioGRID) [PMID 36736316]; IKBKB (BioGRID/HPRD) [PMID 12492477]; INA (IntAct/BioGRID) [PMID 32707033]; INPPL1 (IntAct/BioGRID) [PMID 28514442, 33961781]; KLHL20 (IntAct/BioGRID) [PMID 28514442, 33961781]; KRR1 (IntAct/BioGRID) [PMID 32707033]; LRRC47 (BioGRID) [PMID 31186535].
MAP3K13 interacts with MAP2K7 (BioGRID) [PMID 11726277]; MAPK8IP1 (BioGRID/HPRD) [PMID 11726277]; MRPS35 (IntAct/BioGRID) [PMID 32707033]; P4HA1 (IntAct/BioGRID) [PMID 32707033]; PRDX3 (IntAct/BioGRID/HPRD) [PMID 12492477, 32707033]; PRKN (BioGRID) [PMID 35256949]; PSMD2 (BioGRID) [PMID 31186535]; RAD50 (IntAct/BioGRID) [PMID 32707033]; RANGAP1 (BioGRID) [PMID 31186535]; SAMHD1 (BioGRID) [PMID 31186535]; SMC4 (IntAct/BioGRID) [PMID 32707033]; SON (IntAct/BioGRID) [PMID 32707033]; SOX2 (BioGRID) [PMID 34732716]; STAT3 (IntAct/BioGRID) [PMID 21988832]; TKT (BioGRID) [PMID 31186535]; TP53BP1 (IntAct/BioGRID) [PMID 32707033]; TRIM25 (BioGRID) [PMID 31186535]; TUBG1 (IntAct/BioGRID) [PMID 32707033]; UBR5 (IntAct/BioGRID) [PMID 32707033]; ZFR (IntAct/BioGRID) [PMID 32707033].